Organism: Xenopus laevis
Source: Alliance of Genome Resources disease annotations
Evidence codes: IEA electronic annotation

Associated genes (1):
- intu.S (inturned planar cell polarity protein S homeolog): implicated via orthology, IEA based on INTU (Hsa)

Disease: orofaciodigital syndrome XVII
An orofaciodigital syndrome that has material basis in homozygous mutation in the INTU gene on chromosome 4q28.
Identifier: DOID:0080289
Synonyms: OFD17; OFDS XVII; oral-facial-digital syndrome, type XVII; OROFACIODIGITAL SYNDROME 17
Parent terms: is a autosomal recessive disease; is a orofaciodigital syndrome
